Disease: primary spontaneous pneumothorax
Species: Drosophila melanogaster
Database: Alliance of Genome Resources disease annotations
Description: A pneumothorax that is characterized by an abnormal accumulation of air in the space between the lungs and the chest cavity that can result in the partial or complete collapse of a lung.
Identifier: DOID:0080218
Synonyms: familial spontaneous pneumothorax
Parent terms: is a pneumothorax
Evidence codes: IEA electronic annotation

Associated genes (1):
- BHD (Birt-Hogg-Dube): implicated via orthology, IEA based on FLCN (Hsa)
